Organism: Homo sapiens
Source: MSigDB 2026.2.Hs, GO biological process

Members (10):
ASCL1, BCHE, EEF2, FOLR1, FOLR2, FOLR3, GPX1, HSPA9, MTHFR, NFKBIZ

Gene list: GOBP_RESPONSE_TO_FOLIC_ACID
response to folic acid
Exact source: GO:0051593
